microRNA set: GTF2B
Species: Homo sapiens
Database: miEAA, NPInter mature

microRNAs (46):
hsa-miR-1283 hsa-miR-1284 hsa-miR-138-2-3p hsa-miR-139-3p hsa-miR-144-3p hsa-miR-15b-3p hsa-miR-186-3p hsa-miR-187-3p hsa-miR-190a-5p hsa-miR-190b-5p hsa-miR-221-3p hsa-miR-222-3p hsa-miR-28-3p hsa-miR-3133 hsa-miR-3157-5p hsa-miR-3161 hsa-miR-32-3p hsa-miR-320e hsa-miR-325 hsa-miR-33a-3p hsa-miR-34b-3p hsa-miR-34c-3p hsa-miR-374a-3p hsa-miR-374b-3p hsa-miR-383-5p
hsa-miR-384 hsa-miR-4282 hsa-miR-4307 hsa-miR-4328 hsa-miR-485-3p hsa-miR-513a-3p hsa-miR-513b-5p hsa-miR-513c-5p hsa-miR-514b-3p hsa-miR-520d-3p hsa-miR-524-3p hsa-miR-539-5p hsa-miR-545-3p hsa-miR-548q hsa-miR-548v hsa-miR-551b-3p hsa-miR-567 hsa-miR-582-3p hsa-miR-597-5p hsa-miR-628-3p hsa-miR-944
